gluconeogenesis (GO:0006094)
Mus musculus, miEAA, GO Annotations indirect mature

microRNAs (103):
- mmu-miR-103-3p
- mmu-miR-10a-5p
- mmu-miR-10b-5p
- mmu-miR-1187
- mmu-miR-1190
- mmu-miR-1192
- mmu-miR-1195
- mmu-miR-124-3p
- mmu-miR-1264-3p
- mmu-miR-127-3p
- mmu-miR-129-1-3p
- mmu-miR-129-2-3p
- mmu-miR-129-5p
- mmu-miR-149-5p
- mmu-miR-150-5p
- mmu-miR-185-5p
- mmu-miR-1896
- mmu-miR-1983
- mmu-miR-208a-5p
- mmu-miR-218-5p
- mmu-miR-22-3p
- mmu-miR-24-1-5p
- mmu-miR-24-2-5p
- mmu-miR-24-3p
- mmu-miR-27a-5p
- mmu-miR-297a-5p
- mmu-miR-297b-5p
- mmu-miR-297c-5p
- mmu-miR-301b-3p
- mmu-miR-3062-5p
- mmu-miR-3064-3p
- mmu-miR-3064-5p
- mmu-miR-3071-5p
- mmu-miR-3085-3p
- mmu-miR-3087-3p
- mmu-miR-3089-5p
- mmu-miR-30a-5p
- mmu-miR-30b-5p
- mmu-miR-30c-5p
- mmu-miR-30d-5p
- mmu-miR-30e-5p
- mmu-miR-3110-5p
- mmu-miR-3113-5p
- mmu-miR-329-3p
- mmu-miR-335-3p
- mmu-miR-339-5p
- mmu-miR-340-5p
- mmu-miR-342-3p
- mmu-miR-3470b
- mmu-miR-3473a
- mmu-miR-3473c
- mmu-miR-362-3p
- mmu-miR-362-5p
- mmu-miR-363-5p
- mmu-miR-377-3p
- mmu-miR-384-3p
- mmu-miR-384-5p
- mmu-miR-3967
- mmu-miR-412-3p
- mmu-miR-431-5p
- mmu-miR-466a-5p
- mmu-miR-466b-3p
- mmu-miR-466c-3p
- mmu-miR-466d-5p
- mmu-miR-466e-5p
- mmu-miR-466f-3p
- mmu-miR-466i-3p
- mmu-miR-466i-5p
- mmu-miR-466k
- mmu-miR-466l-3p
- mmu-miR-466l-5p
- mmu-miR-466m-3p
- mmu-miR-466n-3p
- mmu-miR-466o-3p
- mmu-miR-466p-3p
- mmu-miR-466p-5p
- mmu-miR-466q
- mmu-miR-467b-5p
- mmu-miR-467e-5p
- mmu-miR-467f
- mmu-miR-467h
- mmu-miR-495-3p
- mmu-miR-500-3p
- mmu-miR-501-3p
- mmu-miR-5098
- mmu-miR-5119
- mmu-miR-5121
- mmu-miR-5125
- mmu-miR-539-5p
- mmu-miR-582-3p
- mmu-miR-665-3p
- mmu-miR-669c-3p
- mmu-miR-669d-5p
- mmu-miR-669e-5p
- mmu-miR-696
- mmu-miR-7001-3p
- mmu-miR-706
- mmu-miR-709
- mmu-miR-717
- mmu-miR-743a-3p
- mmu-miR-804
- mmu-miR-882
- mmu-miR-883a-5p
